Basophilic leukemia
Homo sapiens, Enrichr library DisGeNET

Set type: genes associated with a disease
Resource: https://www.disgenet.org

Genes (23):
- C5 (complement C5)
- C5AR1 (complement C5a receptor 1)
- CD36 (CD36 molecule (CD36 blood group))
- CD63 (CD63 molecule)
- CLEC4D (C-type lectin domain family 4 member D)
- CR1 (complement C3b/C4b receptor 1 (Knops blood group))
- FAAH (fatty acid amide hydrolase)
- FH (fumarate hydratase)
- FOS (Fos proto-oncogene, AP-1 transcription factor subunit)
- FPR1 (formyl peptide receptor 1)
- GH1 (growth hormone 1)
- GP6 (glycoprotein VI platelet)
- HDAC3 (histone deacetylase 3)
- IGHE (immunoglobulin heavy constant epsilon)
- IL6 (interleukin 6)
- LALBA (lactalbumin alpha)
- LTB4R (leukotriene B4 receptor)
- LTC4S (leukotriene C4 synthase)
- OGA (O-GlcNAcase)
- PRKG2 (protein kinase cGMP-dependent 2)
- RBL1 (RB transcriptional corepressor like 1)
- STIM1 (stromal interaction molecule 1)
- TRPV6 (transient receptor potential cation channel subfamily V member 6)
